# Cerebellar cortical atrophy

Organism: Homo sapiens
Source: DisGeNET, all sources
Class: Disease or Syndrome

Score 0.1 to 0.3 (8):
TPP1 MYO5A PPT1 SC5D PLA2G6 PLAA SIL1 SHANK3

Score below 0.1, mostly text-mined (1):
CAT

UMLS: C4024710
